Human adenovirus 61 E3 CR1 beta
Homo sapiens, Enrichr library Virus-Host PPI P-HIPSTer 2020

Set type: human proteins that interact, or are predicted to interact, with a virus or viral protein
Resource: http://phipster.org/

Genes (391):
A8MT79, ABI1, ADAMTSL1, ADGRA2, ADRB2, ALPK2, ALPK3, APP, ARHGEF4, ARRB2, ATP1B1, AZGP1, B2M, BAG3, BCAM, BRCA1, BSG, BTN3A1, BTN3A2, BTNL10P, CACNA2D1, CACNA2D4, CADM1, CADM2, CADM3,
CADM4, CALR, CD101, CD1C, CD200, CD200R1, CD200R1L, CD226, CD244, CD274, CD28, CD300A, CD300C, CD300E, CD300LD, CD300LG, CD4, CD40LG, CD7, CD79A, CD79B, CD80, CD83, CD8A, CD8B,
CDK2, CEACAM1, CEACAM16, CEACAM18, CEACAM19, CEACAM21, CEACAM4, CLCA4, CLCN1, CLCN2, CLCN3, CLCN4, CLCN5, CLCN6, CLCN7, CLMP, COCH, COL12A1, COL21A1, COL22A1, COL6A1, COL6A3, COL6A5, COL6A6, CRTAM,
CSNK2A1, CTLA4, CUL4B, DAAM1, DCBLD2, DIAPH1, DIRAS3, DSCAML1, EDIL3, EGFR, ELAVL1, EP300, EPOR, ERBB2, ERBB3, ESAM, ESR1, EVL, EZR, F3, F5, FASLG, FCAMR, FCGR2C, FCMR,
FGFR4, FGFRL1, FLNA, FLNC, FLT4, FMNL1, FN1, GPA33, GRB2, GTF2H2, HAPLN1, HAPLN2, HEPACAM, HFE, HGFAC, HHLA2, HLA-A, HLA-B, HLA-C, HLA-DMA, HLA-DPA1, HLA-DQA1, HLA-DQA2, HLA-DQB2, HLA-DRA,
HLA-DRB1, HLA-DRB3, HLA-F, HLA-G, HLA-H, HRAS, HSPA4, HYAL2, HYAL3, HYAL4, ICAM1, ICOS, ICOSLG, IFNGR1, IGDCC4, IGFBP7, IGSF11, IGSF21, IGSF3, IGSF5, IGSF6, IGSF8, IGSF9, IL13, IL1B,
IL1RAPL1, IL34, IL40, ILDR1, ILF3, ING5, INSR, INSRR, INTS6L, ISG15, ITGA1, ITGA10, ITGA11, ITGA2, ITGA4, ITGAD, ITGAL, ITIH2, ITIH5, IZUMO1, JAM2, JAM3, KALRN, KAZALD1, KCNS3,
KIR2DL1, KIR2DL2, KIR2DL3, KIR2DL5B, KIR2DS1, KIR2DS2, KIR2DS3, KIR3DL1, KIR3DL2, KIR3DS1, KRAS, LCN2, LILRA5, LILRB1, LILRB2, LILRB4, LILRB5, LSAMP, LTA, LY6G6F, LY9, LYZ, LYZL1, LYZL2, LYZL4,
LYZL6, MAG, MATN1, MATN3, MATN4, MEX3C, MFGE8, MGMT, MICA, MILR1, MOG, MPZ, MPZL1, MPZL2, MPZL3, MSN, MT-CO2, MUSK, MXRA8, MYBPHL, NCAN, NCR1, NCR2, NECTIN3, NEDD8,
NEGR1, NEXN, NFAM1, NPM1, NPTN, NRAS, NRG2, NRP2, PALLD, PCSK9, PDCD1, PDE4D, PDGFRL, PFAS, PFDN4, PGF, PHKG1, PIK3R1, PILRA, PILRB, PIPSL, PLAUR, PRNP, PRSS3, PRSS3P2,
PSG11, PSG2, PSG5, PSMD4, PSME3, PTPRC, PTPRF, PTPRT, Q6P2N6, RAB13, RAB18, RAB34, RAB44, RAB6B, RAB7A, RAB9B, RABL2B, RAD23B, RAET1E, RAET1G, RAET1L, RALA, RAP1A, RAP1B, RAP2A,
RAPH1, RASEF, RASL12, REM2, ROBO1, ROR2, RRAS2, RS1, SCN1B, SCN2B, SCN3B, SCN4B, SFN, SIGLEC11, SIGLEC15, SIGLEC16, SIGLEC6, SIGLEC8, SIGLECL1, SIRPA, SIRPB1, SIRPB2, SIRPD, SLAMF6, SLAMF7,
SLAMF8, SLAMF9, SLC7A11, SLC7A14, SLC7A3, SLC7A4, SLC7A5, SMAD3, SPACA3, SPACA5, SPAM1, SPTAN1, SPTBN1, SPTBN2, SQSTM1, SRC, SRPK2, ST14, STAT1, STAT3, STMN4, STX12, SUMO1, SUMO2, TAPBPL,
TARM1, TARS1, THPO, THY1, TIGIT, TIMD4, TLR3, TMIGD1, TMIGD2, TMPRSS11E, TMPRSS15, TNF, TNFRSF10B, TNFRSF1A, TNFSF12, TNNI1, TRA, TRB, TRBC2, TRBV12-3, TRDC, TREM2, TREML2, TREML4, TRGC1,
TRGC2, TRGV3, TTN, UBB, UBC, UBD, ULBP1, ULBP2, ULBP3, UNC5C, UQCRFS1, UQCRFS1P1, VARS1, VCAM1, VCP, VCPIP1, VEGFA, VEGFB, VIT, VPREB3, VSIG1, VSIG10, VSIG2, VSIG4, VSIG8,
VSTM1, VSTM2B, VSTM2L, VSTM4, VSTM5, VTCN1, VWA1, VWA2, VWA5B1, VWF, YWHAB, YWHAE, YWHAG, YWHAH, YWHAQ, YWHAZ
